Curated Gene Ontology annotations of one organism
Evidence codes: ISS sequence or structural similarity

NADH dehydrogenase (ubiquinone) activity (molecular function, GO:0008137)
- MT-ND4L (NADH-ubiquinone oxidoreductase chain 4L): enables, ISS

mitochondrial inner membrane (cellular component, GO:0005743)
- MT-ND4L: located in, ISS

respiratory chain complex I (cellular component, GO:0045271)
- MT-ND4L: part of, ISS

Organism: Vombatus ursinus
